Organism: Saccharomyces cerevisiae
Source: GenAge model organisms

Genes (9):
- RAS2 (Ras family GTPase RAS2): manipulation: lifespan increase up to 43%
- NDE1 (NADH-ubiquinone reductase (H(+)-translocating) NDE1): manipulation: lifespan increase up to 25%
- SSD1 (mRNA-binding translational repressor SSD1): manipulation: lifespan increase and decrease
- BMH1 (14-3-3 family protein BMH1): manipulation: lifespan increase and decrease
- APC5 (anaphase promoting complex subunit 5): manipulation: lifespan decrease
- SIP1 (Sip1p): manipulation: lifespan increase and decrease
- SIP2 (Sip2p): manipulation: lifespan increase and decrease
- NDI1 (NADH-ubiquinone reductase (H(+)-translocating) NDI1): manipulation: lifespan increase and decrease
- SIR2 (NAD-dependent histone deacetylase SIR2): manipulation: lifespan increase up to 600%

Gene set: Unclear genes
